# NAC083 binding targets (part 1 of 2)

Organism: Arabidopsis thaliana
Source: Plant Cistrome DAP-seq (O'Malley et al. 2016)
Assay: DAP-seq on native, methylated leaf genomic DNA
Peaks: 11877
Target rule: peak summit from 1,000 bp upstream to 200 bp downstream of the gene start

Genes with a peak near their start (4110):
3BETAHSD/D1, 4CL1, 5-FCL, A/N-InvB, A7, AAC3, AACT1, AAE17, AAO3, AAP1, AARE, AATP1, ABA2, ABAP1, ABC4, ABCA11, ABCA12, ABCA3, ABCA6, ABCA7, ABCA8, ABCB17, ABCB18, ABCB3, ABCC10,
ABCC13, ABCC5, ABCF2, ABCF3, ABCG15, ABCG17, ABCG31, ABCG35, ABCG40, ABCG5, ABCI1, ABCI16, ABCI19, ABCI20, ABCI9, ABI5, ABIL3, ACA2, ACBP2, ACD1, ACHT3, ACL5, ACR8, ACR9, ACS,
ACS7, ACS8, ACT12, ACX5, ADF5, ADK1, ADNT1, ADS1, ADS4, AFO, AGC1.5, AGD8, AGL103, AGL12, AGL41, AGL51, AGL8, AGL83, AGL86, AGL91, AGL97, AGO1, AGO3, AGO7, AGP12,
AGP19, AGP23, AGP3, AHL1, AIG1, AIP3, AIRP1, AIRP2, AKR4C8, AL2, AL7, ALD1, ALDH10A8, ALDH2C4, ALDH3H1, ALDH3I1, ALF5, ALG10, ALIS1, ALL1, ALMT12, ALPHA DOX2, ALS3, AMS, AMY1,
ANAC087, ANNAT4, ANX2, AO1, AO4, AOX1B, AOX2, APA1, APC1, APC11, APG1, APG10, APG8A, APK2A, APL, APO1, APRR8, APTX, APX3, APX5, APY1, AR192, ARA12, ARA7, ARCK1,
ARF1, ARF16, ARF9, ARGOS, ARI10, ARI12, ARI14, ARI16, ARI5, ARI9, ARK3, ARO1, ARO3, ARO4, ARP1, ARP2, ARP4A, ARPC1A, ARPC3, ARR7, ARV1, ASD1, ASD2, ASG2, ASG3,
ASG5, ASHR2, ASL1, ASML2, ASN3, ASP3, ASPGB1, AT1G01150, AT1G01170, AT1G01180, AT1G01305, AT1G01350, AT1G01390, AT1G01400, AT1G01453, AT1G01471, AT1G01500, AT1G01630, AT1G01870, AT1G01890, AT1G02540, AT1G02550, AT1G02570, AT1G02670, AT1G02870,
AT1G03020, AT1G03022, AT1G03220, AT1G03510, AT1G03620, AT1G03670, AT1G03740, AT1G03960, AT1G03982, AT1G03990, AT1G04171, AT1G04330, AT1G04340, AT1G04360, AT1G04380, AT1G04501, AT1G04778, AT1G04800, AT1G04810, AT1G04960, AT1G04970, AT1G04990, AT1G05205, AT1G05210, AT1G05270,
AT1G05330, AT1G05340, AT1G05510, AT1G05615, AT1G05700, AT1G05990, AT1G06135, AT1G06148, AT1G06645, AT1G06830, AT1G06923, AT1G07120, AT1G07190, AT1G07210, AT1G07615, AT1G08040, AT1G08125, AT1G08340, AT1G08790, AT1G08910, AT1G09176, AT1G09230, AT1G09310, AT1G09370, AT1G09390,
AT1G09400, AT1G09410, AT1G09500, AT1G09575, AT1G09645, AT1G09935, AT1G10050, AT1G10090, AT1G10095, AT1G10190, AT1G10320, AT1G10330, AT1G10440, AT1G10610, AT1G10780, AT1G10790, AT1G10800, AT1G10810, AT1G10980, AT1G11010, AT1G11020, AT1G11030, AT1G11100, AT1G11110, AT1G11240,
AT1G11362, AT1G11480, AT1G11510, AT1G11520, AT1G11572, AT1G11630, AT1G11640, AT1G11684, AT1G11800, AT1G11850, AT1G11860, AT1G11915, AT1G11960, AT1G11970, AT1G12211, AT1G12320, AT1G12510, AT1G12660, AT1G12663, AT1G12850, AT1G12855, AT1G12960, AT1G12990, AT1G13160, AT1G13200,
AT1G13310, AT1G13750, AT1G13755, AT1G13920, AT1G13930, AT1G14048, AT1G14130, AT1G14480, AT1G14730, AT1G14755, AT1G14940, AT1G14970, AT1G15450, AT1G15470, AT1G15590, AT1G15800, AT1G15810, AT1G15860, AT1G16025, AT1G16100, AT1G16180, AT1G16260, AT1G16270, AT1G16489, AT1G16515,
AT1G16520, AT1G16560, AT1G16770, AT1G16790, AT1G16905, AT1G17200, AT1G17345, AT1G17430, AT1G17615, AT1G17910, AT1G18265, AT1G18830, AT1G18850, AT1G18910, AT1G18960, AT1G18980, AT1G19110, AT1G19170, AT1G19230, AT1G19310, AT1G19320, AT1G19330, AT1G19340, AT1G19390, AT1G19600,
AT1G19690, AT1G20100, AT1G20110, AT1G20120, AT1G20130, AT1G20132, AT1G20225, AT1G20240, AT1G20430, AT1G20460, AT1G20520, AT1G20740, AT1G20820, AT1G20920, AT1G21000, AT1G21010, AT1G21140, AT1G21320, AT1G21323, AT1G21340, AT1G21350, AT1G21395, AT1G21400, AT1G21528, AT1G21529,
AT1G21580, AT1G21975, AT1G21990, AT1G22030, AT1G22065, AT1G22067, AT1G22170, AT1G22480, AT1G22570, AT1G22660, AT1G23040, AT1G23050, AT1G23052, AT1G23149, AT1G23150, AT1G23240, AT1G23250, AT1G23350, AT1G23465, AT1G23510, AT1G23520, AT1G23530, AT1G23560, AT1G23640, AT1G23910,
AT1G24060, AT1G24062, AT1G24145, AT1G24200, AT1G24210, AT1G24250, AT1G24420, AT1G24530, AT1G25300, AT1G25530, AT1G26190, AT1G26200, AT1G26320, AT1G26380, AT1G26390, AT1G26400, AT1G26410, AT1G26420, AT1G26430, AT1G26450, AT1G26550, AT1G26590, AT1G26650, AT1G26720, AT1G26730,
AT1G26797, AT1G26800, AT1G26916, AT1G26921, AT1G26970, AT1G27000, AT1G27050, AT1G27200, AT1G27260, AT1G27270, AT1G27385, AT1G27470, AT1G27480, AT1G27580, AT1G27590, AT1G27595, AT1G27690, AT1G27700, AT1G27900, AT1G27990, AT1G28000, AT1G28040, AT1G28080, AT1G28280, AT1G28281,
AT1G28304, AT1G28375, AT1G28610, AT1G28650, AT1G28695, AT1G28700, AT1G28860, AT1G28870, AT1G28880, AT1G29020, AT1G29025, AT1G29100, AT1G29120, AT1G29200, AT1G29210, AT1G29240, AT1G29465, AT1G29520, AT1G29570, AT1G29640, AT1G29660, AT1G29680, AT1G29760, AT1G29950, AT1G29951,
AT1G29952, AT1G29960, AT1G30130, AT1G30350, AT1G30670, AT1G30680, AT1G30730, AT1G30750, AT1G30760, AT1G30830, AT1G30910, AT1G31130, AT1G31370, AT1G31380, AT1G31390, AT1G31520, AT1G31550, AT1G31670, AT1G31720, AT1G31780, AT1G31960, AT1G32140, AT1G32160, AT1G32190, AT1G32250,
AT1G32470, AT1G32583, AT1G32700, AT1G32860, AT1G32880, AT1G32910, AT1G32920, AT1G33030, AT1G33102, AT1G33220, AT1G33530, AT1G33670, AT1G33710, AT1G33890, AT1G33925, AT1G34050, AT1G34060, AT1G34110, AT1G34340, AT1G34420, AT1G34490, AT1G34520, AT1G34570, AT1G34575, AT1G34580,
AT1G35330, AT1G35630, AT1G36070, AT1G36622, AT1G36675, AT1G41920, AT1G42980, AT1G43010, AT1G43600, AT1G43610, AT1G43630, AT1G43665, AT1G43666, AT1G43910, AT1G44120, AT1G45238, AT1G45240, AT1G46840, AT1G47280, AT1G47578, AT1G47610, AT1G47770, AT1G47800, AT1G47920, AT1G48190,
AT1G48195, AT1G48230, AT1G48280, AT1G48390, AT1G48400, AT1G48510, AT1G48740, AT1G48953, AT1G48970, AT1G49032, AT1G49110, AT1G49280, AT1G49390, AT1G49405, AT1G49560, AT1G49580, AT1G49800, AT1G49830, AT1G49832, AT1G49870, AT1G49900, AT1G49975, AT1G50070, AT1G50100, AT1G50110,
AT1G50120, AT1G50450, AT1G50470, AT1G50575, AT1G50680, AT1G50690, AT1G50740, AT1G50870, AT1G50890, AT1G51030, AT1G51035, AT1G51840, AT1G51970, AT1G52070, AT1G52110, AT1G52430, AT1G52460, AT1G52650, AT1G52770, AT1G52820, AT1G52870, AT1G53010, AT1G53025, AT1G53100, AT1G53110,
AT1G53180, AT1G53200, AT1G53210, AT1G53360, AT1G53366, AT1G53370, AT1G53550, AT1G53560, AT1G53625, AT1G53633, AT1G53640, AT1G53660, AT1G53705, AT1G53815, AT1G53820, AT1G53930, AT1G54200, AT1G54220, AT1G54230, AT1G54290, AT1G54300, AT1G54530, AT1G55090, AT1G55140, AT1G55160,
AT1G55210, AT1G55240, AT1G55615, AT1G55690, AT1G55700, AT1G55760, AT1G55805, AT1G55830, AT1G55930, AT1G56045, AT1G56085, AT1G56145, AT1G56150, AT1G56270, AT1G56380, AT1G56400, AT1G57550, AT1G57565, AT1G57630, AT1G57777, AT1G57780, AT1G58037, AT1G58120, AT1G58122, AT1G58170,
AT1G58225, AT1G58230, AT1G58245, AT1G58280, AT1G58310, AT1G59570, AT1G59630, AT1G59850, AT1G59860, AT1G60240, AT1G60380, AT1G60400, AT1G60505, AT1G60680, AT1G60750, AT1G60783, AT1G61160, AT1G61360, AT1G61400, AT1G61420, AT1G61440, AT1G61450, AT1G61470, AT1G61610, AT1G61688,
AT1G61740, AT1G61880, AT1G61930, AT1G62070, AT1G62130, AT1G62170, AT1G62190, AT1G62320, AT1G62420, AT1G62520, AT1G62660, AT1G62680, AT1G62690, AT1G62760, AT1G62820, AT1G62978, AT1G62981, AT1G63010, AT1G63300, AT1G63522, AT1G63530, AT1G63535, AT1G63600, AT1G63950, AT1G64010,
AT1G64020, AT1G64050, AT1G64107, AT1G64260, AT1G64320, AT1G64380, AT1G64563, AT1G64600, AT1G64610, AT1G64620, AT1G64800, AT1G64920, AT1G65080, AT1G65120, AT1G65130, AT1G65140, AT1G65150, AT1G65160, AT1G65170, AT1G65342, AT1G65484, AT1G65570, AT1G65780, AT1G65810, AT1G65830,
AT1G66130, AT1G66180, AT1G66430, AT1G66660, AT1G66820, AT1G66830, AT1G66890, AT1G66920, AT1G66940, AT1G67000, AT1G67020, AT1G67050, AT1G67238, AT1G67700, AT1G67760, AT1G67855, AT1G67870, AT1G67910, AT1G67920, AT1G68400, AT1G68500, AT1G68526, AT1G68568, AT1G68570, AT1G68730,
AT1G68820, AT1G69480, AT1G69485, AT1G69520, AT1G69570, AT1G69630, AT1G69790, AT1G69840, AT1G69860, AT1G69890, AT1G70030, AT1G70110, AT1G70120, AT1G70130, AT1G70250, AT1G70380, AT1G70420, AT1G70550, AT1G70630, AT1G70650, AT1G70780, AT1G70782, AT1G70960, AT1G71110, AT1G71280,
AT1G71290, AT1G71530, AT1G72180, AT1G72290, AT1G72350, AT1G72490, AT1G72500, AT1G72580, AT1G72590, AT1G72620, AT1G72790, AT1G72800, AT1G73020, AT1G73040, AT1G73340, AT1G73480, AT1G73602, AT1G73750, AT1G73760, AT1G73770, AT1G73850, AT1G73875, AT1G73900, AT1G73980, AT1G74010,
AT1G74360, AT1G74410, AT1G74490, AT1G74610, AT1G74620, AT1G74820, AT1G74830, AT1G74870, AT1G74875, AT1G74910, AT1G75090, AT1G75550, AT1G75580, AT1G75600, AT1G75800, AT1G76010, AT1G76110, AT1G76240, AT1G76250, AT1G76360, AT1G76370, AT1G76580, AT1G76600, AT1G76630, AT1G76770,
AT1G76880, AT1G76892, AT1G76910, AT1G77145, AT1G77220, AT1G77280, AT1G77480, AT1G77730, AT1G77750, AT1G77770, AT1G77790, AT1G77830, AT1G77840, AT1G77890, AT1G77930, AT1G77932, AT1G78110, AT1G78140, AT1G78150, AT1G78280, AT1G78520, AT1G78620, AT1G78720, AT1G78750, AT1G78820,
AT1G78840, AT1G78940, AT1G78990, AT1G79150, AT1G79470, AT1G79480, AT1G79660, AT1G79910, AT1G80120, AT1G80150, AT1G80170, AT1G80180, AT1G80230, AT1G80245, AT1G80250, AT1G80320, AT1G80500, AT1G80580, AT1G80620, AT1G80720, AT1G80850, AT1G80930, AT1G80940, AT2G01023, AT2G01330,
AT2G01480, AT2G01560, AT2G01580, AT2G01920, AT2G01970, AT2G02410, AT2G02600, AT2G02720, AT2G02890, AT2G02900, AT2G02970, AT2G03110, AT2G03250, AT2G03310, AT2G03330, AT2G03380, AT2G03460, AT2G03565, AT2G03580, AT2G03610, AT2G03660, AT2G03850, AT2G04045, AT2G04410, AT2G04480,
AT2G04675, AT2G05320, AT2G05330, AT2G05360, AT2G05420, AT2G05600, AT2G05803, AT2G05812, AT2G06908, AT2G07213, AT2G08986, AT2G11778, AT2G12475, AT2G12646, AT2G12900, AT2G13630, AT2G14110, AT2G14290, AT2G14500, AT2G14870, AT2G14878, AT2G15220, AT2G15270, AT2G15300, AT2G15325,
AT2G15345, AT2G15710, AT2G15730, AT2G15770, AT2G15880, AT2G15910, AT2G16270, AT2G16300, AT2G16450, AT2G16530, AT2G16580, AT2G16710, AT2G16890, AT2G16990, AT2G17010, AT2G17070, AT2G17080, AT2G17740, AT2G17760, AT2G17845, AT2G18193, AT2G18270, AT2G18330, AT2G18340, AT2G18360,
AT2G18370, AT2G18720, AT2G18721, AT2G18840, AT2G18860, AT2G18876, AT2G18917, AT2G18980, AT2G19290, AT2G19310, AT2G19320, AT2G19410, AT2G19630, AT2G19660, AT2G19740, AT2G19890, AT2G19920, AT2G20030, AT2G20080, AT2G20100, AT2G20360, AT2G20650, AT2G20720, AT2G20760, AT2G20805,
AT2G20970, AT2G21220, AT2G21230, AT2G21360, AT2G21380, AT2G21440, AT2G21510, AT2G21560, AT2G21670, AT2G21680, AT2G21760, AT2G21780, AT2G21980, AT2G22180, AT2G22270, AT2G22420, AT2G22520, AT2G22530, AT2G22580, AT2G22650, AT2G22660, AT2G22760, AT2G22942, AT2G22955, AT2G23040,
AT2G23060, AT2G23270, AT2G23370, AT2G23400, AT2G23450, AT2G23690, AT2G23790, AT2G23834, AT2G24170, AT2G24240, AT2G24360, AT2G24370, AT2G24380, AT2G24390, AT2G24410, AT2G24420, AT2G24513, AT2G24550, AT2G25260, AT2G25330, AT2G25500, AT2G25510, AT2G25565, AT2G25590, AT2G25737,
AT2G26100, AT2G26240, AT2G26440, AT2G26470, AT2G26610, AT2G26692, AT2G26800, AT2G27060, AT2G27389, AT2G27505, AT2G27520, AT2G27670, AT2G27790, AT2G27940, AT2G27950, AT2G28220, AT2G28270, AT2G28600, AT2G28671, AT2G28710, AT2G28920, AT2G28970, AT2G29040, AT2G29250, AT2G29263,
AT2G29290, AT2G29300, AT2G29340, AT2G29360, AT2G29370, AT2G29620, AT2G29670, AT2G29780, AT2G29790, AT2G29800, AT2G29870, AT2G29930, AT2G30220, AT2G30230, AT2G30505, AT2G30550, AT2G30650, AT2G30670, AT2G30840, AT2G30850, AT2G30942, AT2G31345, AT2G31390, AT2G31410, AT2G31550,
AT2G31560, AT2G31700, AT2G31990, AT2G32050, AT2G32070, AT2G32130, AT2G32320, AT2G32470, AT2G32500, AT2G32520, AT2G32600, AT2G32710, AT2G32785, AT2G32850, AT2G33051, AT2G33090, AT2G33180, AT2G33280, AT2G33300, AT2G33710, AT2G33796, AT2G33855, AT2G34010, AT2G34030, AT2G34170,
AT2G34320, AT2G34355, AT2G34380, AT2G34540, AT2G34580, AT2G34590, AT2G34610, AT2G34820, AT2G34890, AT2G35070, AT2G35215, AT2G35420, AT2G35430, AT2G35470, AT2G35480, AT2G35605, AT2G35612, AT2G35680, AT2G35730, AT2G35945, AT2G36053, AT2G36255, AT2G36260, AT2G36261, AT2G36430,
AT2G36440, AT2G36540, AT2G36570, AT2G36630, AT2G36632, AT2G36720, AT2G36770, AT2G37100, AT2G37150, AT2G37160, AT2G37200, AT2G37540, AT2G37660, AT2G37670, AT2G37800, AT2G37870, AT2G37980, AT2G38100, AT2G38150, AT2G38350, AT2G38410, AT2G38420, AT2G38570, AT2G38580, AT2G38690,
AT2G38790, AT2G38900, AT2G38920, AT2G39020, AT2G39320, AT2G39410, AT2G39710, AT2G39855, AT2G39865, AT2G39870, AT2G39920, AT2G40050, AT2G40081, AT2G40250, AT2G40290, AT2G40316, AT2G40360, AT2G40390, AT2G40450, AT2G40460, AT2G40711, AT2G41150, AT2G41170, AT2G41178, AT2G41231,
AT2G41380, AT2G41415, AT2G41451, AT2G41475, AT2G41480, AT2G41550, AT2G41600, AT2G41950, AT2G42180, AT2G42190, AT2G42360, AT2G42370, AT2G42450, AT2G42480, AT2G42485, AT2G42520, AT2G42670, AT2G42900, AT2G42910, AT2G42920, AT2G42955, AT2G43018, AT2G43137, AT2G43138, AT2G43139,
AT2G43150, AT2G43180, AT2G43240, AT2G43250, AT2G43490, AT2G43610, AT2G43700, AT2G43860, AT2G43865, AT2G43880, AT2G43930, AT2G43960, AT2G44020, AT2G44030, AT2G44090, AT2G44360, AT2G44390, AT2G44400, AT2G44500, AT2G44760, AT2G44930, AT2G45023, AT2G45315, AT2G45406, AT2G45590,
AT2G45620, AT2G45720, AT2G45990, AT2G46170, AT2G46375, AT2G46560, AT2G46850, AT2G47560, AT2G47880, AT2G48075, AT2G48080, AT3G01030, AT3G01190, AT3G01202, AT3G01313, AT3G01316, AT3G01322, AT3G01324, AT3G01450, AT3G01513, AT3G01705, AT3G01961, AT3G02100, AT3G02280, AT3G02480,
AT3G02590, AT3G02650, AT3G02670, AT3G02840, AT3G02910, AT3G03000, AT3G03040, AT3G03130, AT3G03140, AT3G03240, AT3G03320, AT3G03405, AT3G03845, AT3G03847, AT3G03852, AT3G04150, AT3G04180, AT3G04181, AT3G04200, AT3G04250, AT3G04330, AT3G04350, AT3G04590, AT3G04600, AT3G04640,
AT3G04650, AT3G05060, AT3G05150, AT3G05155, AT3G05160, AT3G05170, AT3G05220, AT3G05300, AT3G05350, AT3G05410, AT3G05470, AT3G05741, AT3G05858, AT3G05860, AT3G05905, AT3G05937, AT3G05950, AT3G05990, AT3G06000, AT3G06035, AT3G06142, AT3G06220, AT3G06270, AT3G06460, AT3G06640,
AT3G06780, AT3G06880, AT3G06890, AT3G07070, AT3G07115, AT3G07310, AT3G07320, AT3G07570, AT3G07810, AT3G07830, AT3G08490, AT3G08520, AT3G08670, AT3G08943, AT3G08947, AT3G09000, AT3G09162, AT3G09250, AT3G09320, AT3G09440, AT3G09505, AT3G09510, AT3G09540, AT3G09570, AT3G09850,
AT3G09860, AT3G09870, AT3G09950, AT3G09960, AT3G10015, AT3G10320, AT3G10460, AT3G10580, AT3G10585, AT3G10590, AT3G10680, AT3G10750, AT3G10770, AT3G10780, AT3G10790, AT3G10860, AT3G10986, AT3G11150, AT3G11285, AT3G11350, AT3G11380, AT3G11385, AT3G11395, AT3G11415, AT3G11510,
AT3G11560, AT3G11600, AT3G11640, AT3G11770, AT3G11780, AT3G11800, AT3G12420, AT3G12440, AT3G12540, AT3G12730, AT3G12835, AT3G12850, AT3G12860, AT3G12880, AT3G13010, AT3G13229, AT3G13230, AT3G13403, AT3G13404, AT3G13433, AT3G13500, AT3G13610, AT3G13672, AT3G13845, AT3G13930,
AT3G14200, AT3G14360, AT3G14470, AT3G14595, AT3G14855, AT3G15040, AT3G15055, AT3G15290, AT3G15359, AT3G15420, AT3G15430, AT3G15480, AT3G15490, AT3G15534, AT3G15700, AT3G15770, AT3G15830, AT3G15960, AT3G16175, AT3G16220, AT3G16350, AT3G16510, AT3G16660, AT3G16680, AT3G16780,
AT3G16850, AT3G16851, AT3G16895, AT3G16900, AT3G16990, AT3G17152, AT3G17530, AT3G17800, AT3G18120, AT3G18170, AT3G18291, AT3G18295, AT3G18450, AT3G18460, AT3G18670, AT3G18680, AT3G18815, AT3G18840, AT3G18950, AT3G19085, AT3G19230, AT3G19235, AT3G19240, AT3G19274, AT3G19480,
AT3G19500, AT3G19508, AT3G19530, AT3G19610, AT3G19615, AT3G19620, AT3G19790, AT3G19900, AT3G19940, AT3G20160, AT3G20200, AT3G20220, AT3G20280, AT3G20710, AT3G20720, AT3G20850, AT3G20870, AT3G20978, AT3G21120, AT3G21210, AT3G21310, AT3G21338, AT3G21570, AT3G21590, AT3G21610,
AT3G21680, AT3G21781, AT3G21790, AT3G22022, AT3G22072, AT3G22121, AT3G22270, AT3G22345, AT3G22440, AT3G22600, AT3G22620, AT3G23040, AT3G23060, AT3G23245, AT3G23255, AT3G23320, AT3G23350, AT3G23390, AT3G23530, AT3G23760, AT3G23770, AT3G23880, AT3G24200, AT3G24240, AT3G24250,
AT3G24260, AT3G24420, AT3G24450, AT3G24535, AT3G24542, AT3G24710, AT3G25014, AT3G25060, AT3G25120, AT3G25130, AT3G25260, AT3G25290, AT3G25490, AT3G25545, AT3G25550, AT3G25570, AT3G25572, AT3G25573, AT3G25577, AT3G25580, AT3G25590, AT3G25597, AT3G25600, AT3G26010, AT3G26130,
AT3G26440, AT3G26460, AT3G26490, AT3G26580, AT3G26610, AT3G26820, AT3G26880, AT3G26910, AT3G26935, AT3G27090, AT3G27110, AT3G27390, AT3G27416, AT3G27420, AT3G27590, AT3G27770, AT3G27860, AT3G27870, AT3G27900, AT3G28270, AT3G28500, AT3G28510, AT3G28570, AT3G28590, AT3G28610,
AT3G28780, AT3G28950, AT3G29036, AT3G29300, AT3G29305, AT3G29310, AT3G29630, AT3G29970, AT3G30705, AT3G32040, AT3G42148, AT3G42150, AT3G43180, AT3G43220, AT3G43250, AT3G43623, AT3G43750, AT3G43890, AT3G43940, AT3G43950, AT3G44006, AT3G44090, AT3G44400, AT3G44755, AT3G44780,
AT3G44970, AT3G45040, AT3G45230, AT3G45260, AT3G45310, AT3G45320, AT3G45330, AT3G45390, AT3G45530, AT3G45620, AT3G45730, AT3G45760, AT3G45935, AT3G45965, AT3G46050, AT3G46210, AT3G46220, AT3G46260, AT3G46420, AT3G46500, AT3G46668, AT3G46690, AT3G46720, AT3G46770, AT3G46800,
AT3G46890, AT3G46920, AT3G46930, AT3G47010, AT3G47020, AT3G47180, AT3G47400, AT3G47540, AT3G47543, AT3G47550, AT3G47660, AT3G48020, AT3G48070, AT3G48180, AT3G48209, AT3G48210, AT3G48450, AT3G48710, AT3G48790, AT3G48940, AT3G49051, AT3G49055, AT3G49115, AT3G49190, AT3G49300,
AT3G49305, AT3G49307, AT3G49440, AT3G49551, AT3G49725, AT3G49810, AT3G50030, AT3G50290, AT3G50350, AT3G50400, AT3G50430, AT3G50674, AT3G50690, AT3G50695, AT3G50751, AT3G50910, AT3G50990, AT3G51090, AT3G51190, AT3G51250, AT3G51265, AT3G51270, AT3G51320, AT3G51325, AT3G51360,
AT3G51530, AT3G51540, AT3G51570, AT3G51632, AT3G51660, AT3G51670, AT3G51690, AT3G51730, AT3G51750, AT3G51980, AT3G51990, AT3G52260, AT3G52285, AT3G52302, AT3G52320, AT3G52330, AT3G52345, AT3G52350, AT3G52605, AT3G52700, AT3G52870, AT3G52920, AT3G53040, AT3G53190, AT3G53320,
AT3G53365, AT3G53400, AT3G53402, AT3G53490, AT3G53550, AT3G53820, AT3G53860, AT3G53930, AT3G53940, AT3G53990, AT3G54000, AT3G54060, AT3G54130, AT3G54290, AT3G54400, AT3G54410, AT3G54680, AT3G55190, AT3G55590, AT3G55890, AT3G55920, AT3G56050, AT3G56120, AT3G56230, AT3G56250,
AT3G56320, AT3G56350, AT3G56360, AT3G56410, AT3G56510, AT3G56930, AT3G57020, AT3G57340, AT3G57420, AT3G57540, AT3G57570, AT3G57680, AT3G57700, AT3G57710, AT3G57720, AT3G57785, AT3G57790, AT3G57850, AT3G57930, AT3G57940, AT3G57950, AT3G57960, AT3G58020, AT3G58210, AT3G58220,
AT3G58250, AT3G58270, AT3G58280, AT3G58300, AT3G58340, AT3G58410, AT3G58440, AT3G58450, AT3G58820, AT3G58877, AT3G59080, AT3G59110, AT3G59170, AT3G59240, AT3G59270, AT3G59710, AT3G59765, AT3G59840, AT3G59940, AT3G60050, AT3G60075, AT3G60090, AT3G60110, AT3G60340, AT3G60410,
AT3G60420, AT3G60480, AT3G60490, AT3G60560, AT3G60580, AT3G60670, AT3G60680, AT3G60760, AT3G60910, AT3G60966, AT3G60980, AT3G61035, AT3G61290, AT3G61300, AT3G61310, AT3G61320, AT3G61715, AT3G61720, AT3G61930, AT3G62040, AT3G62050, AT3G62097, AT3G62190, AT3G62590, AT3G62620,
AT3G62730, AT3G62840, AT3G63003, AT3G63006, AT3G63270, AT3G63290, AT3G63320, AT3G63360, AT3G63380, AT4G00090, AT4G00200, AT4G00232, AT4G00234, AT4G00560, AT4G00780, AT4G00893, AT4G00895, AT4G01023, AT4G01030, AT4G01230, AT4G01270, AT4G01535, AT4G01610, AT4G01640, AT4G01760,
AT4G01810, AT4G01895, AT4G01935, AT4G01985, AT4G02055, AT4G02190, AT4G02230, AT4G02360, AT4G02740, AT4G02760, AT4G02870, AT4G03120, AT4G03200, AT4G03285, AT4G03290, AT4G03370, AT4G03600, AT4G03610, AT4G03620, AT4G03630, AT4G03965, AT4G04090, AT4G04404, AT4G04601, AT4G04690,
AT4G04750, AT4G04957, AT4G04972, AT4G04980, AT4G05240, AT4G05260, AT4G05265, AT4G05270, AT4G05310, AT4G05380, AT4G05430, AT4G05470, AT4G05494, AT4G05497, AT4G05540, AT4G07670, AT4G08351, AT4G08360, AT4G08450, AT4G08520, AT4G08730, AT4G08740, AT4G09070, AT4G09100, AT4G09120,
AT4G09130, AT4G09300, AT4G09440, AT4G09940, AT4G09970, AT4G10080, AT4G10290, AT4G10360, AT4G10370, AT4G10400, AT4G10420, AT4G10450, AT4G10480, AT4G10507, AT4G10596, AT4G10820, AT4G10860, AT4G10955, AT4G11170, AT4G11175, AT4G11355, AT4G11393, AT4G11560, AT4G11570, AT4G11610

Family: NAC
Product: NAC domain containing protein 83
GEO sample: GSM1925566
